Organism: Homo sapiens
Source: ChEA3 tissue library, innate immunity
Content: genes co-expressed with the factor in samples of this tissue

Co-expressed genes (300):
RAB3D, S100A8, HDHD5, ASGR1, S100A9, RNF7, CMTM2, CKLF, TCEAL8, DENND10, METTL9, MTMR11, MEGF9, S100A12, NFE2, PYCARD, MTARC1, LEPROTL1, HAL, EEF1DP3, TMEM167A, PADI4, RBP7, FPR1, RP11-195F19.5,
SLC35A1, MTIF3, SIRPB2, CRLS1, DLEU7, TSPAN16, CTD-3214H19.16, RXFP2, FBXL5, USP3, NLRP12, HSBP1, MFF, C2orf68, GCA, BST1, PFDN5, PLPPR2, VSIR, HP, HBB, RNASE2, PSME3IP1, UBXN2B, CLEC12A,
CD1D, LTB4R, RP4-576H24.2, ING4, CEACAM4, LGALS12, GPBAR1, BTF3L4, CDA, C18orf32, SAP30, AGTRAP, HBA1, AC011380.8, P2RY13, RNASE3, MSRB1, COA5, GIMAP1, FRAT2, AHSP, CRISPLD2, CIDEB, RPH3A, RGS19,
COX7A2L, CATSPER1, STX10, ATP5MJ, F5, OR51R1P, FAM217B, DEFA1B, TSPO, FCN1, OR52K2, ST6GALNAC3, DEFA4, SEC11A, OR52K1, SIGLEC22P, SIRPB1, HBA2, SLC46A2, FRAT1, NHSL2, AC012314.19, DEFA3, RAB24, PEAK3,
LILRA1, LIN7A, BRK1, AGBL5, COMMD6, EID1, PHF21A, LILRA2, STMP1, TREM1, SFXN5, PNMA5, NAA38, PSTPIP1, VSTM1, CMTM7, OCIAD1, RGS18, RP11-108M9.5, MRPL55, AP1S2, ARLN, PAIP2, VMA21, KRT18P31,
MCEMP1, HBM, HACD4, AC007906.1, ZNF362, SLC9A7P1, MRPL33, LRRC27, C1orf162, FRG1HP, ISCA2, HBD, CUTC, PFKFB4, NHS, CD33, SMAP1, LST1, OR56B3P, OPRL1, NDUFC2-KCTD14, RPL21P75, CCND3, CARHSP1, ARHGEF33,
PGLYRP1, CFP, ICAM3, AL928654.7, NCALD, TSPAN32, RP13-650G11.1, MRPS14, CSTA, EPB42, CA1, TK2, PDLIM2, PLBD1, ZSWIM2, KCTD15, ARL11, MYL4, CFAP298, ARL3, PDSS1P1, TXNDC15, BPI, IRAG1, RGS3,
GPR27, DMAC1, LIMD2, PDE6D, MNDA, TRIM7, ASB13, UFSP2, SMIM11, AC007387.2, RTN3, PAGR1, SPAG8, EIF3F, OXLD1, PRAM1, CXCR2, RHAG, TMEM71, IK, NTPCR, LCN2, RP1-102G20.2, CD14, PIP4P2,
CHCHD5, FAM110B, TAFA2, CMAS, ANAPC13, SMIM26, S100Z, GYPB, RER1, NDUFB8, PTRHD1, ATP5IF1, CSF3R, TMEM258, PRR13P5, ZSWIM7, CREB5, RP13-726E6.2, ZCRB1, SNRNP27, C3orf86P, CNIH4, ZNF106, FCAR, RP11-106E7.1,
PRMT2, TM2D1, VTA1, PAFAH1B3, ALAS2, FMC1, LRRC25, FAM168A, PIN4, NUDT16, SYNGR1, KIAA0319L, AC016727.3, TMTC2, XXYLT1, COPS6, GTF2H5, RP11-115L11.1, RPL34, SPTAN1, CHURC1-FNTB, SARAF, RPL36A-HNRNPH2, TIPE2, BLCAP,
DHX57, PFDN4, ZNF467, AKTIP, BBS2, THYN1, HPF1, RSRC1, PES1P2, RIBC1, RAB27A, HEMGN, AGO1, RPS6KA6, SERINC3, ZFP36L1, GLTP, ASB1, TFAP2A, UBE2E3, NLRP1, FBXO25, RP11-691N7.6, FAM204A, KLHDC2,
ERLEC1, PRDX5, GLT8D1, GPR162, MXD3, ZFP14, TMEM256-PLSCR3, FLOT2, TSPO2, TPPP3, RP11-240E2.2, ATPAF1, F12, RPAIN, TLR5, KCNH3, TNFRSF10C, WDR83OS, MPV17, MPP7, RP11-83A24.1, SYNJ2BP, LGALS2, TAS2R60, ZCCHC17

Transcription factor: FAM200B (zinc finger BED-type containing 11)
